microtubule nucleator activity
Dictyostelium discoideum, Gene Ontology annotations

The action of a molecule that provides a shape mimicking the end of a microtubule to seed the formation of a new microtubule via self-assembly.

Identifier: GO:0140490
Synonyms: microtubule nucleation template activity
Parent terms: is a molecular template activity
Aspect: molecular function
Evidence codes: IBA biological aspect of ancestor

Genes annotated directly (1):
- tubC (gamma tubulin): enables, IBA
